microRNA set: CFLAR
Species: Homo sapiens
Database: miEAA, NPInter precursor

microRNAs (2):
- hsa-mir-107
- hsa-mir-26a-1
